MP_RENAL_GLOMERULUS_FIBROSIS
Mus musculus, MSigDB 2026.2.Mm, Mammalian Phenotype Ontology

formation of fibrous tissue in the renal glomerulus as a result of repair or a reactive process

Exact source: MP:0011377

Members (13):
Hgsnat, Rrm2b, Fgl2, Ren1, Clu, Lama5, Tnfrsf13b, Mas1, Col4a3, Man2c1, Nphs1, Ptgs2, Nos3
